Disease: exudative vitreoretinopathy 1
Species: Homo sapiens
Database: Alliance of Genome Resources disease annotations
Description: An exudative vitreoretinopathy that has material basis in heterozygous mutation in the FZD4 gene on chromosome 11q14.2.
Identifier: DOID:0111412
Synonyms: Criswick-Schepens syndrome; EVR1; familial exudative vitreoretinopathy, autosomal dominant; FEVR, autosomal dominant; FZD4-RELATED DISORDERS
Parent terms: is a exudative vitreoretinopathy; is a autosomal dominant disease
Evidence codes: IAGP association of genotype and phenotype

Associated genes (1):
- FZD4 (frizzled class receptor 4): implicated, IAGP PMID:12172548; IAGP
